Organism: Homo sapiens
Source: Rat Genome Database disease ontology annotations
Evidence codes: EXP inferred from experiment; IAGP association of genotype and phenotype

Genes annotated directly (1):
- TGFBI (transforming growth factor beta induced): EXP from CTD; IAGP from ClinVar; IAGP from OMIM; 3 more

Disease: Lattice Corneal Dystrophy, Type IIIA
Identifier: DOID:9006242
Synonyms: CDL3A; lattice corneal dystrophy type 3A
Parent terms: is a lattice corneal dystrophy
